congenital secretory sodium diarrhea 3
Homo sapiens, GenCC gene-disease validity submissions

Identifier: MONDO:0010036

Genes (1):
- SPINT2 (serine peptidase inhibitor, Kunitz type 2): moderate (autosomal recessive, Ambry Genetics); strong (autosomal recessive, Labcorp Genetics (formerly Invitae)) PMID:19185281 PMID:24142340; strong (autosomal recessive, PanelApp Australia) PMID:19185281 PMID:20009592
